# NCI-N87

Organism: Homo sapiens
Source: Enrichr library DepMap WG CRISPR Screens Broad CellLines 2019
Set type: genes whose CRISPR knockout reduces the fitness of a cancer cell line
Resource: https://depmap.org/

Genes (404):
MRPS28 HSP90AB1 FBXW11 COA3 C2orf68 OVOL2 GPATCH8 NDUFB7 SKAP1 PDZK1IP1 SOX9 PEX1 TVP23C MMAB TLCD1 TBP WWTR1 MIEN1 WHAMM RNF181 NSRP1 MMP28 ZNF133 HNRNPA1L2 CERT1
TADA2B TUFM SPTSSA RHOA CYP27B1 KMT5A COX4I1 PABIR1 GET4 CDK5RAP1 RNF103 TMEM242 KIF20A WDR88 ADAT1 MRPL44 UMPS GPR87 DET1 FKBP10 CENPF SMIM7 C1orf74 COP1 KRT18
RFFL KCNA10 NDUFAF7 MRPS30 SLC16A5 FAM222A CDKN2AIP ATP6V0D1 ARHGEF7 NDUFS8 MZF1 PEX14 TMEM97 TSC22D2 GSDMB DDX19B CIT RAB4A PIP4K2B LASP1 CDK4 CCP110 PDE12 C3orf38 TUBB4B
ATP5PB PGPEP1 FBXO47 COX11 PRODH HROB SMG8 JHY TPTE2 KRT33A KRTAP10-8 SLC4A5 MRPL47 CDK8 TWF1 MARCHF5 CD1D PAICS RPIA MED31 TEAD3 GOLGA8R MGAT1 TBC1D29P MRPL37
MYCBP HAP1 YJEFN3 MTRFR SACK1H NIPBL PNISR KPNA6 GSDMD ZZEF1 SUZ12 ST20 MT1G SPAG5 COPS9 MSL1 PIGH NUP37 PANK3 ZBTB45 CISD3 COX6A1 ELOVL1 TMEM240 STXBP3
MRPL48 PCNT RBX1 HDAC4 OTX1 COQ7 H2BC3 DROSHA NDUFB2 BET1 ILK CLUH CD2BP2 ATP5MG KIF18B CACNB1 CCNC COX10 SNAP29 NDUFA5 OR4F16 FMO1 CDX2 PEX11B RHPN1
EAPP GGNBP2 NPIPB6 COIL RHOF OR1E2 PSPC1 DDA1 DDX39B ATP5PO SLC35D1 CEBPB EIF3J CDK12 RPUSD3 DIDO1 ECT2L ATP5F1A AKIRIN1 DHX38 PCGF2 ERBB2 CNOT6L PROCA1 MRPL51
HCRTR1 POM121C PCMTD2 PEX6 XRCC1 NEMF NDUFC1 ACLY VSIG10L CHRND USP19 KRT17 FDX1 H3C6 GNPNAT1 NFKB2 CTDSP2 BRAT1 SPMAP1 POLG ANKRD17 CCDC144NL TAF12 SAMD4B BCL9L
PRPF39 NDUFB3 ZNF506 H3C1 RASL10A COA5 UQCC1 MRPL46 ZNF254 SMCR8 MAEA FAM193B SAMD4A NDUFS1 INTS12 CEPT1 ARMC6 HEXIM1 GIGYF1 DCPS STAMBP KLF7 ADAR NDUFA9 INO80C
ABCC3 PTMA ANKRD31 COX19 KRTAP4-11 ATP5MK ASH2L MRPS18C NKX2-5 TP53I3 NDUFC2 NDUFS3 TRNP1 SLC25A25 CEP97 NAA40 KRT10-AS1 ZPBP2 LCN8 GTF2H2 CAMLG KRT32 LIN54 MT2A CASC3
GRHL2 CDCA3 PEX26 CAPS KRTAP2-4 ACOT12 SP1 H2BC18 ESPN DNAJA1 CORO6 MTERF4 CCDC12 RAC3 TMEM270 OR4N2 GOLGA6L6 UNC119 PSD4 WBP1L ANKS6 C8orf33 UBE2C TMED10 CYFIP1
PYURF ABHD13 KIF2C KRTAP17-1 PIK3CA SDF2L1 MIIP INS CDC42SE1 SCYL1 COA6 COXFA4 KMT2D NRBF2 RDM1 ZBTB7A MSRB1 LTBP3 KRT31 VPS52 LIN52 LRRC3C NDUFV2 ATP5PF HOMER3
NDUFA10 SLC39A10 PRP4K ARL5C RPS10 H2BC10 ARID3A RRAGA SUCO RIF1 PKN2 PFDN4 SUPT20H PSMD9 SCRT1 MRPL23 LIMS1 PEF1 NOCT AP3M2 ZNF335 POMP FOXL2 RBM15 CWC25
ISYNA1 VPS54 ARSA NPM3 MTRNR2L1 DNM1 FRG1 NEK2 CTBP2 MEIOC MCRS1 DHX29 PHKG1 TEF NCOA5 H3C8 SHARPIN DPPA5 CHST4 RAB11A AAAS ZNF728 LINC02875 COG7 TYMS
ABHD2 MTG1 ATP6V0E1 KRTAP4-7 TIMMDC1 VPS37B USH1G TMEM167A MED24 UBE2O CS SIVA1 ATP5MC1 ZDHHC7 KLF5 ABCG1 ACTG1 RPUSD4 SEMA3F RBM33 RAD1 GOLGA8N SUDS3 TMEM50B CEP152
TP53I13 GOLGA6B USP18 RHBDF2 JUP COG6 SET CTAGE9 ADNP WDR83OS MRPL22 KRTAP10-9 COX18 NR1D1 GAS2L2 TMT1A NT5C3B CDH5 PSAT1 ATXN7L3 NAGLU OR8A1 FASTKD4 MED23 SLBP
POTEI ELMOD3 P3H4 MMP25
